# intestinal cholesterol absorption

Organism: Mus musculus
Source: Gene Ontology annotations
Aspect: biological process
Evidence codes: IBA biological aspect of ancestor; IC inferred by curator; IEA electronic annotation; IMP mutant phenotype; ISO sequence orthology

Uptake of cholesterol into the blood by absorption from the small intestine.

Genes annotated directly (9):
- Cel (carboxyl ester lipase): involved in, IEA; ISO
- Npc1l1 (NPC1 like intracellular cholesterol transporter 1): involved in, IMP PMID:14976318; IBA; ISO
- Abcg5 (ATP binding cassette subfamily G member 5): involved in, IC PMID:12208868
- Abcg8 (ATP binding cassette subfamily G member 8): involved in, IC PMID:12208868
- Npc1 (NPC intracellular cholesterol transporter 1): involved in, IBA
- Pnlip (pancreatic lipase): acts upstream of or within, IMP PMID:12915407
- Lima1 (LIM domain and actin binding 1): involved in, IMP PMID:29880681
- Ldlr (low density lipoprotein receptor): involved in, IEA; ISO
- Cd36 (CD36 molecule): involved in, IMP PMID:17507371

Identifier: GO:0030299
Parent terms: is a intestinal lipid absorption; part of lipid digestion
